MLLT1 (Homo sapiens): relations recorded in curated interaction databases

MLLT1 interacts with ACACA (BioGRID) [PMID 20431927]; ACTL6A (BioGRID/HPRD) [PMID 12665591, 35831314]; AFF1 (BIND/IntAct/BioGRID/HPRD) [PMID 15856011, 19956800, 20153263, 20431927, 21030982, 24367103 and 3 more]; AFF3 (BioGRID) [PMID 33961781]; AFF4 (BIND/IntAct/BioGRID/HPRD) [PMID 15856011, 20153263, 20431927, 21729782, 21873227, 25921070 and 3 more]; ALKBH4 (IntAct/BioGRID) [PMID 23145062]; ARID1A (BioGRID/HPRD) [PMID 12665591, 35831314]; ARID1B (BioGRID) [PMID 35831314]; ARID4A (BioGRID) [PMID 33961781]; ARID4B (BioGRID) [PMID 33961781]; ARRB2 (IntAct/BioGRID) [PMID 28514442, 33961781]; BCAP31 (BioGRID) [PMID 35831314]; BCOR (IntAct/BioGRID) [PMID 20431927, 27505670, 33961781]; BMI1 (BioGRID) [PMID 25921070]; BPIFB1 (IntAct/BioGRID) [PMID 28514442, 33961781]; BRD4 (BioGRID) [PMID 21964340]; CAMKV (IntAct/BioGRID) [PMID 28514442, 33961781]; CAVIN1 (BioGRID) [PMID 35831314]; CBX8 (BIND/BioGRID/HPRD) [PMID 11313972, 15856011, 20431927]; CCNT1 (IntAct/BioGRID) [PMID 20153263, 33961781]; CCNT2 (BioGRID) [PMID 33961781]; CDC73 (IntAct) [PMID 20541477]; CDK10 (BioGRID) [PMID 36736316]; CDK12 (BioGRID) [PMID 36736316]; CDK5 (BioGRID) [PMID 36736316].
MLLT1 interacts with CDK9 (IntAct/BioGRID) [PMID 19956800, 20153263, 20431927, 21729782, 21873227, 22483617 and 8 more]; CENPA (BioGRID) [PMID 34079125]; CEP89 (BioGRID) [PMID 33961781]; CHD1 (BioGRID) [PMID 20431927]; CLK1 (BioGRID) [PMID 36736316]; CLK2 (BioGRID) [PMID 36736316]; CLK3 (BioGRID) [PMID 36736316]; COIL (BioGRID) [PMID 34079125]; CSNK2A1 (BioGRID) [PMID 20431927]; DDX23 (BioGRID) [PMID 34079125]; DENND2D (IntAct/BioGRID) [PMID 28514442, 33961781]; DOT1L (IntAct/BioGRID) [PMID 20153263, 20203130, 20431927, 21873227]; EAF1 (IntAct/BioGRID) [PMID 26186194, 28514442, 33961781, 35831314]; EGLN3 (BioGRID) [PMID 26972000]; ELL (BioGRID) [PMID 20431927, 33961781, 35831314]; ELL2 (IntAct/BioGRID) [PMID 21729782, 21873227, 26496610, 33961781]; ELL3 (IntAct/BioGRID) [PMID 26186194, 28514442, 33961781]; ELP2 (BioGRID) [PMID 35831314]; ELP4 (BioGRID) [PMID 35831314]; EPB41L1 (BioGRID) [PMID 33961781]; EPB41L2 (IntAct/BioGRID) [PMID 28514442, 33961781]; EPB41L3 (BioGRID) [PMID 33961781]; ESR1 (IntAct/BioGRID) [PMID 31527615]; ESR2 (IntAct/BioGRID) [PMID 21182203, 29509190]; FGF12 (BioGRID) [PMID 33961781].
MLLT1 interacts with FXR1 (BioGRID) [PMID 21653829]; H1-5 (BIND/BioGRID) [PMID 15856011]; H2AC20 (BioGRID) [PMID 25921070]; H2AX (BioGRID) [PMID 25921070]; H2BC21 (BioGRID) [PMID 25921070]; H3-4 (BIND/BioGRID) [PMID 15856011]; H3C1 (IntAct/BioGRID) [PMID 29568061]; H3C10 (IntAct/BioGRID) [PMID 29568061]; H3C11 (IntAct/BioGRID) [PMID 29568061]; H3C12 (IntAct/BioGRID) [PMID 29568061]; H3C2 (IntAct/BioGRID) [PMID 29568061]; H3C3 (IntAct/BioGRID) [PMID 29568061]; H3C4 (IntAct/BioGRID) [PMID 29568061]; H3C6 (IntAct/BioGRID) [PMID 29568061]; H3C7 (IntAct/BioGRID) [PMID 29568061]; H3C8 (IntAct/BioGRID) [PMID 29568061]; H4C1 (BioGRID) [PMID 25921070, 30804502]; H4C11 (BioGRID) [PMID 25921070, 30804502]; H4C12 (BioGRID) [PMID 25921070, 30804502]; H4C13 (BioGRID) [PMID 25921070, 30804502]; H4C14 (BioGRID) [PMID 25921070, 30804502]; H4C15 (BioGRID) [PMID 25921070, 30804502]; H4C16 (BioGRID) [PMID 25921070, 30804502]; H4C2 (BioGRID) [PMID 25921070, 30804502]; H4C3 (BioGRID) [PMID 25921070, 30804502].
MLLT1 interacts with H4C4 (BioGRID) [PMID 25921070, 30804502]; H4C5 (BioGRID) [PMID 25921070, 30804502]; H4C6 (BioGRID) [PMID 25921070, 30804502]; H4C8 (BioGRID) [PMID 25921070, 30804502]; H4C9 (BioGRID) [PMID 25921070, 30804502]; HAL (BioGRID) [PMID 33961781]; HDGFL2 (BioGRID) [PMID 35831314]; HTATSF1 (BioGRID) [PMID 35831314]; KMT2A (BioGRID) [PMID 20153263]; LBX1 (HPRD) [PMID 12665591]; LEFTY2 (HPRD) [PMID 12665591]; MAU2 (BioGRID) [PMID 31010829]; MED26 (BioGRID) [PMID 21729782]; MLLT10 (BIND/IntAct/BioGRID/HPRD) [PMID 15856011, 20203130, 20431927]; MLLT3 (IntAct/BioGRID) [PMID 20203130, 20431927, 20854876, 21729782, 21873227, 33961781]; MLLT6 (IntAct/BioGRID) [PMID 20203130, 20431927]; MRPL12 (BioGRID) [PMID 25921070]; MRPS33 (BioGRID) [PMID 35831314]; MYO1E (BioGRID) [PMID 35831314]; NOP56 (BioGRID) [PMID 34079125]; PAF1 (BioGRID) [PMID 21873227, 25921070, 35831314]; PARP1 (BioGRID) [PMID 34079125]; PAX5 (IntAct) [PMID 24735925]; PCGF1 (IntAct/BioGRID) [PMID 27505670, 33961781]; PFN1 (BioGRID) [PMID 33596420].
MLLT1 interacts with PIP4K2A (IntAct/BioGRID) [PMID 28514442, 33961781]; PLCD3 (BioGRID) [PMID 33961781]; PLCD4 (BioGRID) [PMID 33961781]; PLEKHJ1 (BioGRID) [PMID 33961781]; POLR1E (BioGRID) [PMID 34079125]; POLR1G (BioGRID) [PMID 34079125]; POLR2A (BioGRID) [PMID 21873227]; RAB3IL1 (BioGRID) [PMID 33961781]; RFX5 (BioGRID) [PMID 20431927]; RFXAP (BioGRID) [PMID 20431927]; RNF123 (BioGRID) [PMID 29676528]; RNF2 (BioGRID) [PMID 25921070]; RPL12 (BioGRID) [PMID 25921070]; RUNX1 (BioGRID) [PMID 28533407]; RYBP (IntAct/BioGRID) [PMID 28514442, 33961781]; S100A2 (BioGRID) [PMID 33961781]; SERPINA12 (BioGRID) [PMID 33961781]; SIRT1 (BioGRID) [PMID 20431927]; SKP1 (IntAct/BioGRID) [PMID 20203130]; SLX4 (BioGRID) [PMID 37071664]; SMARCA2 (BioGRID) [PMID 35831314]; SMARCA4 (BioGRID) [PMID 35831314]; SMARCB1 (BioGRID/HPRD) [PMID 12665591, 35831314]; SMARCC1 (BioGRID/HPRD) [PMID 12665591, 35831314]; SMARCC2 (BioGRID/HPRD) [PMID 12665591, 35831314].
MLLT1 interacts with SMARCD1 (HPRD) [PMID 12665591]; SMARCD2 (BioGRID/HPRD) [PMID 12665591, 35831314]; SMARCE1 (BioGRID) [PMID 35831314]; SOX2 (BioGRID) [PMID 34732716]; SP110 (BioGRID) [PMID 31753913]; SP7 (IntAct/BioGRID) [PMID 35140242]; SPPL2B (BioGRID) [PMID 33961781]; SYT2 (BioGRID) [PMID 33961781]; TLK2 (IntAct) [PMID 33323470]; TOP3B (BioGRID) [PMID 35748872]; TRIM24 (BioGRID) [PMID 31753913]; TRIM25 (BioGRID) [PMID 29117863]; TRIM67 (BioGRID) [PMID 36215168]; UBE2O (BioGRID) [PMID 35831314]; WDR5 (BioGRID) [PMID 18829457, 18829459]; YAF2 (IntAct/BioGRID) [PMID 28514442, 33961781]; YARS2 (IntAct/BioGRID) [PMID 30021884]; YIF1A (IntAct/BioGRID) [PMID 32296183]; ZNF330 (BioGRID) [PMID 34079125].
MLLT1 is in a complex with ACTL6A (CORUM) [PMID 12665591]; AFF1 (CORUM) [PMID 15856011, 20159561]; AFF4 (CORUM) [PMID 20159561]; ARID1A (CORUM) [PMID 12665591]; ARID1B (CORUM) [PMID 12665591]; CBX8 (CORUM) [PMID 15856011]; CCNT1 (CORUM) [PMID 20159561]; CCNT2 (CORUM) [PMID 20159561]; CDK9 (CORUM) [PMID 20159561]; EAF1 (CORUM) [PMID 20159561]; ELL (CORUM) [PMID 20159561]; ELL2 (CORUM) [PMID 20159561]; ELL3 (CORUM) [PMID 20159561]; MLLT3 (CORUM) [PMID 20159561]; SMARCA4 (CORUM) [PMID 12665591]; SMARCB1 (CORUM) [PMID 12665591]; SMARCC1 (CORUM) [PMID 12665591]; SMARCC2 (CORUM) [PMID 12665591]; SMARCD1 (CORUM) [PMID 12665591]; SMARCD2 (CORUM) [PMID 12665591]; SMARCE1 (CORUM) [PMID 12665591].